ZSCAN12 (zinc finger and SCAN domain containing 12)
Homo sapiens, ChEA3 tissue library, innate immunity

Content: genes co-expressed with the factor in samples of this tissue

Co-expressed genes (300):
ZMYM1, PGBD1, BCO1, KB-1027C11.4, RP11-737O24.3, RP11-93I21.2, FAM218A, PSMD10P1, UBTFL1, ADH1C, CFAP100, IGHV3-20, AC002310.10, RP11-201O14.1, CTC-352P4.1, CTD-2611O12.6, AL355480.1, CTD-2350C19.5, FAM27D1, AC093166.2, PABPC1P13, RP11-10F11.3, OR4C9P, PABPC1P6, PABPC1P9,
UBTFL5, RP11-1217F2.22, PABPC1P12, CTD-3018O17.5, PABPC1P8, RP13-1056D16.2, OR1E1, RP11-156G14.6, CEACAMP3, CRYBA1, RP11-241F15.1, RP11-395P16.1, IGKJ3, ZNF33B, ZDHHC23, PLIN1, DSG1, AC233755.2, CFL1P5, RP11-314N13.10, IGKJ5, ACSM1, ZBTB24, RPL23AP75, FDPSP8,
EEF1DP1, MTND5P19, RP11-822E23.6, IGKV3-11, RBM11, PCNAP3, HSPE1P27, XXBAC-B33L19.15, RP11-674I16.2, ARL9, RP11-161H23.8, NRAP, LRRC37A11P, ADAMTS6, PSMC1P5, GLYATL1P2, IGKJ4, ELK4, MTND5P9, SETP10, CTD-2207O23.12, LLNLR-285B5.1, GLRA1, ZNF599, C12orf42,
TTC21A, DMRT1, TBC1D29P, PABPC1L2A, RPL39P36, RPS3AP44, RP11-648O15.1, RP11-61D1.3, NRIP2, HSD11B1L, ACSM3, RNPS1P1, AC011330.5, COA1, RP11-159F24.2, DDX6P2, TLL2, CTD-2616J11.11, CTD-2192J16.17, OAZ3, AC009961.5, IGKV3D-11, MARK2P4, RP1, ZNF136,
STX16-NPEPL1, S1PR1, RMDN1, GALNTL5, ZNF566, CCDC32, CACNA1I, RPSAP76, FBXO5, ARHGAP42P5, CTA-313A17.2, ARID2, STIM1, TRIM61, DUX4L45, ZNF862, AC004381.8, OR7A17, SYNE2, AL132640.1, ABCB1, MDH1B, ERCC5, IGHV3-43, ACTL11P,
RP11-278C7.1, SMIM10, RP11-15B24.5, RPL9P3, RP11-371E8.4, DIPK2B, RGN, CNGA1, IGHEP2, CLDND2, C4BPA, BBIP1, RP11-34P1.1, SUGP1, BUD13, TENT5C, DUX4L31, CD160, TGIF2, GLYATL1, TFAP2E, MYPN, GTF2H2C_2, TBC1D26, LIPE,
AP4M1, FAM86C1P, IGKJ1, AL353662.1, GLRA3, CRIPTO, ICA1L, CDAN1, ZNF408, LYRM2, KASH5, OFCC1, ENPP7P8, PLA2G4D, ALG1L1P, WNT7B, ZNF626, SGO1, MTND5P35, AGGF1P8, RPUSD4, GRAPL, RP11-163E9.1, PACRGL, IGHJ4,
FAM27E3, RPP40, SULT1E1, GS1-124K5.2, GALNT15, PAEP, RBM15, RP11-16E23.4, LDHAL6A, ELF3, ZNF549, SUCLG2P4, TBC1D3B, SLC30A10, RPL18AP15, PXMP2, CEACAM5, SCTR, HMGB1P3, RPS2P45, FOXI3, EGFEM1P, VPS4B, PPT2, FKBP9P1,
AC009060.2, ANGPT2, LARGE1, RP11-9J18.1, SHQ1, TM9SF1, HEATR4, CCDC192, DYDC1, FBXO7, RP11-452D2.2, GEMIN8, PIP4K2C, RTKN2, ZFX, NBAS, NTRK1, ST3GAL3, FXYD3, RIPPLY3, CRYZL1, ZBTB37, CHMP1B2P, RP11-729L2.2, LGI1,
IGKV3OR2-268, SMCHD1, CEP104, RP11-104G3.2, SLC35A2, HNF4A, C2orf15, RNLS, ZMAT1, FGD3, AC136289.1, DNAH10OS, NUP54, SCLT1, APPBP2, NEK10, ELP1, CCDC38, SLC7A13, NCOA6, IGHM, COLEC11, EVA1C, PAX5, ERVMER34-1,
PLEKHG7, SIAH3, ANKHD1, IGKJ2, HID1, AC241377.1, FER1L5, NOL9, HMGB1P39, DNAH14, RP11-680E19.1, SLC38A1, RP1-283E3.4, RP11-345P4.6, PTCD3, SPATA31C1, NOX4, RP11-495P10.10, DDX31, PREP, CTCFL, SLC22A10, CFL1P2, RBL2, CCDC198,
C8orf44, SIPA1L3, ODAD3, LRRC10, DCAF5, RP11-333E13.4, BRD9, AMER3, EGFL8, ANKAR, CABP4, AC016712.1, IHO1, C9orf78, PRKD1, PNLIPP1, RPSAP36, RP11-694O4.1, AC129492.1, ACBD4, PROX2, KIAA0825, PCDHB11, SYNE4, CCDC83
